glucuronosyltransferase activity (GO:0015020)
Caenorhabditis elegans, WormEnrichr library Coexpression Predicted GO Molecular Function 2018

Set type: genes predicted for the term from their co-expression with genes already linked to it

Genes (144):
- T20B3.1 (Choline/carnitine acyltransferase domain-containing protein)
- Y32F6A.5 (Retinoid-inducible serine carboxypeptidase)
- tps-2 (Alpha,alpha-trehalose-phosphate synthase;Trehalose-6-phosphate phosphatase C-terminal domain-containing protein)
- vha-6 (V-type proton ATPase 116 kDa subunit a 3)
- ugt-48 (Putative UDP-glucuronosyltransferase ugt-48)
- glt-1 (Excitatory amino acid transporter)
- K12H4.7 (Putative serine protease K12H4.7)
- ceeh-1 (Epoxide hydrolase 1)
- kmo-1 (Kynurenine 3-monooxygenase)
- Y32F6B.1 (Solute carrier organic anion transporter family member)
- ugt-16 (UDP-glucuronosyltransferase)
- ceeh-2 (Epoxide hydrolase 2)
- gpa-17 (G Protein, Alpha subunit)
- gba-1 (Putative glucosylceramidase 1)
- tdo-2 (Tryptophan 2,3-dioxygenase)
- flr-1 (amiloride-sensitive sodium channel family protein)
- pcp-2 (Peptidase S28)
- ugt-26 (UDP-glucuronosyltransferase)
- inx-16 (Innexin-16)
- nhx-3 (putative Na(+)/H(+) antiporter nhx-3)
- rhr-1 (Ammonium transporter AmtB-like domain-containing protein)
- cest-2.2 (Carboxylesterase type B domain-containing protein)
- nkb-3 (Sodium/potassium-transporting ATPase subunit beta;putative sodium/potassium-transporting ATPase subunit beta-3)
- ctsa-2 (Carboxypeptidase)
- mct-4 (MFS domain-containing protein;Major facilitator superfamily (MFS) profile domain-containing protein)
- mrp-1 (ABC-type glutathione-S-conjugate transporter)
- K07E3.4 (formate--tetrahydrofolate ligase)
- ctsa-4.1 (Serine carboxypeptidase ctsa-4.1)
- ugt-2 (glucuronosyltransferase)
- sgk-1 (Serine/threonine-protein kinase sgk-1)
- gob-1 (Trehalose-phosphatase)
- pcp-1 (Putative serine protease pcp-1)
- gcp-2.1 (Glutamate carboxypeptidase 2 homolog)
- pbo-4 (Na(+)/H(+) exchanger protein 7)
- C45E5.1 (Glycerol-3-phosphate phosphatase)
- ugt-21 (UDP-glucuronosyltransferase)
- inx-15 (Innexin)
- pgp-3 (Multidrug resistance protein pgp-3)
- klo-1 (Glycoside hydrolase family 1 protein)
- C17C3.1 (Acyl-coenzyme A thioesterase 8)
- gst-42 (putative maleylacetoacetate isomerase)
- ugt-66 (UDP-glucuronosyltransferase)
- haf-4 (ABC-type antigen peptide transporter)
- pept-1 (Peptide transporter family 1)
- Y32F6A.4 (Amino acid transporter transmembrane domain-containing protein)
- C26B9.5 (Serine protease K12H4.7)
- R07E3.1 (Papain family cysteine protease;Pept_C1 domain-containing protein)
- ugt-9 (glucuronosyltransferase)
- nhx-2 (Na(+)/H(+) exchanger protein 2)
- slc-9B.2 (Cation/H+ exchanger transmembrane domain-containing protein)
- kin-15 (Receptor-like tyrosine-protein kinase kin-15;receptor protein-tyrosine kinase)
- eppl-1 (Ethanolamine-phosphate phospho-lyase homolog 1)
- ugt-22 (UDP-glucuronosyltransferase)
- best-14 (Bestrophin homolog 14)
- hex-2 (beta-N-acetylhexosaminidase)
- pnp-1 (Purine nucleoside phosphorylase)
- ugt-51 (glucuronosyltransferase)
- mrp-3 (ABC transmembrane type-1 domain-containing protein)
- Y7A5A.1 (Delta(24)-sterol reductase)
- prx-5 (TPR_REGION domain-containing protein)
- ugt-25 (UDP-glucuronosyltransferase)
- ugt-5 (Glucuronosyltransferase;UDP-glucuronosyltransferase)
- B0252.1 (Protein kinase domain-containing protein)
- pyk-2 (Pyruvate kinase)
- C31H5.6 (BAAT/Acyl-CoA thioester hydrolase C-terminal domain-containing protein;BAAT/acyl-CoA thioester hydrolase protein)
- hpd-1 (4-hydroxyphenylpyruvate dioxygenase)
- ugt-46 (Putative UDP-glucuronosyltransferase ugt-46;glucuronosyltransferase)
- kgb-1 (GLH-binding kinase 1)
- F09E5.3 (Putative deoxyribose-phosphate aldolase)
- Y105C5A.24 (Protein kinase domain-containing protein)
- apy-1 (Apyrase apy-1)
- F22E12.1 (BPTI/Kunitz inhibitor domain-containing protein)
- W02B12.1 (Lipase_GDSL domain-containing protein)
- ugt-12 (glucuronosyltransferase)
- srp-6 (Serpin domain-containing protein)
- slcf-1 (MFS domain-containing protein)
- acox-1.4 (Acyl-coenzyme A oxidase acox-1.4)
- ctsa-1.2 (Serine carboxypeptidase ctsa-1.2)
- ctsa-3.1 (Serine carboxypeptidase ctsa-3.1)
- hmit-1.3 (Proton myo-inositol cotransporter hmit-1.3)
- fard-1 (Fatty acyl-CoA reductase)
- haf-9 (ABC-type antigen peptide transporter)
- sulp-8 (STAS domain-containing protein)
- hgo-1 (Homogentisate 1,2-dioxygenase)
- F56F10.1 (Putative serine protease F56F10.1)
- T16G12.1 (Putative aminopeptidase-2)
- asb-2 (ATP synthase F(0) complex subunit B2, mitochondrial)
- nhr-8 (Nuclear hormone receptor family member nhr-8)
- gcst-1 (Aminomethyltransferase)
- gta-1 (putative 4-aminobutyrate aminotransferase, mitochondrial)
- ugt-11 (glucuronosyltransferase)
- cyp-33E2 (CYtochrome P450 family)
- R11F4.1 (putative glycerol kinase)
- slc-36.2 (Amino acid transporter transmembrane domain-containing protein)
- alh-4 (Aldehyde dehydrogenase)
- gst-36 (putative glutathione S-transferase gst-36)
- zmp-3 (Matrix metalloproteinase-C)
- cdf-2 (Cation efflux protein cytoplasmic domain-containing protein)
- cah-4 (Alpha-carbonic anhydrase domain-containing protein)
- dpyd-1 (Dihydropyrimidine dehydrogenase)
- kin-16 (Receptor-like tyrosine-protein kinase kin-16)
- B0303.11 (Solute carrier family 12 protein B0303.11)
- hprt-1 (Hypoxanthine phosphoribosyltransferase)
- ugt-13 (glucuronosyltransferase)
- csq-1 (Calsequestrin)
- cyp-34A8 (CYtochrome P450 family)
- fut-8 (Alpha-(1,6)-fucosyltransferase)
- F32H5.1 (Peptidase C1A papain C-terminal domain-containing protein)
- zipt-2.1 (Zinc transporter ZIP3)
- cpz-2 (cathepsin X)
- ugt-7 (glucuronosyltransferase)
- daf-22 (Non-specific lipid-transfer protein-like 2)
- AC3.5 (Aminopeptidase;Aminopeptidase-like protein AC3.5)
- R09F10.1 (Papain family cysteine protease)
- F35C8.5 (Cholesterol 25-hydroxylase-like protein)
- endu-1 (Endoribonuclease endu-1)
- R07E3.4 (ADP/ATP translocase)
- aqp-4 (Aquaporin)
- ugt-17 (glucuronosyltransferase)
- catp-3 (Cation-transporting P-type ATPase N-terminal domain-containing protein)
- ges-1 (Gut esterase 1)
- ctl-2 (Peroxisomal catalase 1)
- ugt-58 (Putative UDP-glucuronosyltransferase ugt-58)
- atf-4 (Transcription factor atf-4 homolog)
- ctsa-1.1 (Serine carboxypeptidase ctsa-1.1)
- zipt-13 (Zrt (ZRT), Irt- (IRT-) like Protein Transporter)
- fshr-1 (G-protein coupled receptors family 1 profile domain-containing protein)
- ugt-8 (glucuronosyltransferase)
- vha-5 (V-type proton ATPase 116 kDa subunit a 2)
- ctl-1 (Catalase-2)
- mct-3 (Major facilitator superfamily (MFS) profile domain-containing protein)
- plpp-1.2 (Phosphatidic acid phosphatase type 2/haloperoxidase domain-containing protein;Phospholipid phosphatase homolog 1.2 homolog)
- pcp-3 (Peptidase S28)
- maoc-1 (MaoC-like domain-containing protein)
- haao-1 (3-hydroxyanthranilate 3,4-dioxygenase)
- got-1.2 (Aspartate aminotransferase, cytoplasmic)
- exc-15 (NADP-dependent oxidoreductase domain-containing protein)
- dhcr-24 (Delta(24)-sterol reductase;Delta(24)-sterol reductase homolog dhcr-24)
- alh-12 (Aldehyde dehydrogenase domain-containing protein)
- gst-10 (Glutathione S-transferase P 10;glutathione transferase)
- ftn-2 (Ferritin)
- dhs-3 (Protein dhs-3)
- fut-1 (Alpha-(1,3)-fucosyltransferase fut-1)
- cyp-33C9 (CYtochrome P450 family)
